Organism: Mus musculus
Source: CellMarker 2.0
Tissue: Bone
Condition: normal

Marker genes (2):
- Dmp1 (dentin matrix protein 1): experiment (PMID 28060349)
- Runx2 (runt related transcription factor 2): experiment (PMID 28060349)

Cell type: Chondrocyte-derived bone cell, Bone
Papers: Co-localization of Cell Lineage Markers and the Tomato Signal. Journal of visualized experiments : JoVE 2017 (PMID 28060349)
